Bifidobacterium longum subsp. infantis ATCC 15697 = JCM 1222 = DSM 20088: curated Gene Ontology annotations
Source: UniProt-GOA
Evidence codes: IDA direct assay; IPI physical interaction

Gram-positive-bacterium-type cell wall (cellular component, GO:0009275)
- dnaK (Chaperone protein DnaK): located in, IDA PMID:19574304
- eno (Enolase): located in, IDA PMID:19574304

choloylglycine hydrolase activity (molecular function, GO:0045302)
- I3QNT4 (Choloylglycine hydrolase/NAAA C-terminal domain-containing protein): enables, IDA PMID:25470405

mannosyl-glycoprotein endo-beta-N-acetylglucosaminidase activity (molecular function, GO:0033925)
- Blon_2468 (Endo-beta-N-acetylglucosaminidase): enables, IDA PMID:22745059

protease binding (molecular function, GO:0002020)
- dnaK: enables, IPI with UniProtKB:P00747 PMID:19574304
- eno: enables, IPI with UniProtKB:P00747 PMID:19574304

protein deglycosylation involved in glycoprotein catabolic process (biological process, GO:0035977)
- Blon_2468: involved in, IDA PMID:22745059
